abnormal surfactant physiology
Mus musculus, Mouse Genome Informatics, Mammalian Phenotype annotations of single-gene genotypes

anomaly in the production, composition or function of surfactant, a phospholipid present in the lungs that controls surface tension in the alveoli

Identifier: MP:0004782
Parent terms: is a abnormal respiratory system physiology
Child terms with annotated genes: abnormal surfactant secretion (32)

Genes whose perturbation gives this phenotype (15):
- Abca3 (ATP-binding cassette, sub-family A member 3): Abca3<tm1Holz>/Abca3<tm1Holz> PMID:17577581; Abca3<tm1Dgen>/Abca3<+> PMID:17540762
- Adgrf5 (adhesion G protein-coupled receptor F5): Adgrf5<tm1.2Bstc>/Adgrf5<tm1.2Bstc> PMID:23684610; Adgrf5<tm1.2Jpbs>/Adgrf5<tm1.2Jpbs> PMID:23590306
- Atp23 (ATP23 metallopeptidase and ATP synthase assembly factor homolog): Atp23<em1Cya>/Atp23<em1Cya> PMID:35682694
- Esr2 (estrogen receptor 2 (beta)): Esr2<tm1Unc>/Esr2<tm1Unc> PMID:14612399
- Gak (cyclin G associated kinase): Gak<tm1Noj>/Gak<tm1Noj> PMID:22022498
- Golga2 (golgin A2): Golga2<tm1(KOMP)Vlcg>/Golga2<tm1(KOMP)Vlcg> PMID:29128360
- Lamp3 (lysosomal-associated membrane protein 3): Lamp3<em1Damme>/Lamp3<em1Damme> PMID:34161347
- Lpcat1 (lysophosphatidylcholine acyltransferase 1): Lpcat1<Gt(BC0405)Wtsi>/Lpcat1<Gt(BC0405)Wtsi> PMID:20407208
- Nos2 (nitric oxide synthase 2, inducible): Nos2<tm1Lau>/Nos2<tm1Lau> PMID:16917077
- Prdx6 (peroxiredoxin 6): Prdx6<tm2Abf>/Prdx6<tm2Abf> PMID:26921317
- Serpinb1a (serine (or cysteine) peptidase inhibitor, clade B, member 1a): Serpinb1a<tm1.1Cben>/Serpinb1a<tm1.1Cben> PMID:17664292
- Sftpa1 (surfactant associated protein A1): Sftpa1<tm1Haw>/Sftpa1<tm1Haw> PMID:11867335; Sftpa1<tm1Kor>/Sftpa1<tm1Kor> PMID:9700084; Sftpa1<tm1Kor>/Sftpa1<tm1Kor> PMID:12060563; 1 more
- Sftpb (surfactant associated protein B): Sftpb<tm1Jaw>/Sftpb<tm1Jaw> PMID:7644495
- Sftpc (surfactant associated protein C): Sftpc<tm1Swg>/Sftpc<tm1Swg> PMID:11344267
- Sftpd (surfactant associated protein D): Sftpd<tm1Haw>/Sftpd<tm1Haw> PMID:15310555

Further genes annotated to more specific terms (27):
- Ptges3 (prostaglandin E synthase 3)
- Nr3c1 (nuclear receptor subfamily 3, group C, member 1)
- Epas1 (endothelial PAS domain protein 1)
- Hoxa5 (homeobox A5)
- Fstl1 (follistatin-like 1)
- Mcrip1 (MAPK regulated corepressor interacting protein 1)
- Hsd11b1 (hydroxysteroid 11-beta dehydrogenase 1)
- Pthlh (parathyroid hormone-like peptide)
- Abcg1 (ATP binding cassette subfamily G member 1)
- Nkx2-1 (NK2 homeobox 1)
- Abca12 (ATP-binding cassette, sub-family A member 12)
- Prop1 (paired like homeodomain factor 1)
- Hspa5 (heat shock protein family A (Hsp70) member 5)
- Ndst1 (N-deacetylase/N-sulfotransferase (heparan glucosaminyl) 1)
- Foxf1 (forkhead box F1)
- Hopx (HOP homeobox)
- Lyz2 (lysozyme 2)
- Cebpa (CCAAT/enhancer binding protein alpha)
- Rab38 (RAB38, member RAS oncogene family)
- Nos3 (nitric oxide synthase 3, endothelial cell)
- Irx1 (Iroquois homeobox 1)
- Tmem38b (transmembrane protein 38B)
- Cited2 (Cbp/p300-interacting transactivator, with Glu/Asp-rich carboxy-terminal domain, 2)
- Cyp1a2 (cytochrome P450, family 1, subfamily a, polypeptide 2)
- Rcn3 (reticulocalbin 3, EF-hand calcium binding domain)
- Pcnt (pericentrin (kendrin))
- Ctsh (cathepsin H)
